Organism: Homo sapiens
Source: CellMarker 2.0
Tissue: Head and Neck
Condition: Head and neck squamous cell carcinoma

Marker genes (1):
- SLC3A3: experiment (PMID 30670494)

Cell type: Cancer stem cell, Head and Neck, Head and neck squamous cell carcinoma
Papers: The CD99 Heavy Chain Is a Marker and Regulator of Head and Neck Squamous Cell Carcinoma Radiosensitivity. Clinical cancer research : an official journal of the American Association for 2019 (PMID 30670494)
